Organism: Mus musculus
Source: miEAA, miRTarBase mature

microRNAs (3):
- mmu-miR-1192
- mmu-miR-338-5p
- mmu-miR-495-3p

microRNA set: Boc
